Organism: Homo sapiens
Source: Gene Ontology annotations
Aspect: biological process
Evidence codes: ISS sequence or structural similarity

Genes annotated directly (1):
- FGFR2 (fibroblast growth factor receptor 2): involved in, ISS

GO term: prostate epithelial cord arborization involved in prostate glandular acinus morphogenesis
The branching morphogenesis process in which the prostate epithelial cords branch freely to create the structure of the prostate acini.
Identifier: GO:0060527
Parent terms: is a branching involved in prostate gland morphogenesis; part of prostate glandular acinus morphogenesis
